Disease: eyelid disease
Species: Rattus norvegicus
Database: Alliance of Genome Resources disease annotations
Description: An adnexa disease that is located in the eyelid.
Identifier: DOID:530
Synonyms: eyelid diseases
Parent terms: is a skin disease; is a eye disease
Child terms with annotated genes: ptosis (24); Barber-Say syndrome (1); familial isolated trichomegaly (1); cryptophthalmia (5); blepharophimosis (6); ectropion (2); eyelid benign neoplasm (1); blepharospasm (2); blepharitis (1); vitreous disease (19)
Evidence codes: IEA electronic annotation

Associated genes (14):
- Foxc2 (forkhead box C2): implicated via orthology, IEA based on FOXC2 (Hsa)
- H2-m10.6l (histocompatibility 2, M region locus 10.6 like): implicated via orthology, IEA based on HLA-B (Hsa)
- RT1-A1 (RT1 class Ia, locus A1): implicated via orthology, IEA based on HLA-B (Hsa)
- RT1-A2 (RT1 class Ia, locus A2): implicated via orthology, IEA based on HLA-B (Hsa)
- RT1-CE1 (RT1 class I, locus1): implicated via orthology, IEA based on HLA-B (Hsa)
- RT1-CE11 (RT1 class I, locus CE11): implicated via orthology, IEA based on HLA-B (Hsa)
- RT1-CE14 (RT1 class I, locus CE14): implicated via orthology, IEA based on HLA-B (Hsa)
- RT1-CE16 (RT1 class I, locus CE16): implicated via orthology, IEA based on HLA-B (Hsa)
- RT1-CE2 (RT1 class I, locus CE2): implicated via orthology, IEA based on HLA-B (Hsa)
- RT1-Db1 (RT1 class II, locus Db1): implicated via orthology, IEA based on HLA-DRB1 (Hsa)
- RT1-Db2 (RT1 class II, locus Db2): implicated via orthology, IEA based on HLA-DRB1 (Hsa)
- RT1-M10-ps4 (RT1 class I, locus M10, pseudogene 4): implicated via orthology, IEA based on HLA-B (Hsa)
- RT1-M2 (RT1 class Ib, locus M2): implicated via orthology, IEA based on HLA-B (Hsa)
- RT1-S3 (RT1 class Ib, locus S3): implicated via orthology, IEA based on HLA-B (Hsa)

Further genes annotated to more specific terms (59):
- Actbl2 (actin, beta-like 2)
- Fbxo7 (F-box protein 7)
- Frem2 (FRAS1 related extracellular matrix 2)
- Lrp5 (LDL receptor related protein 5)
- Kat6b (lysine acetyltransferase 6B)
- Tubb2a (tubulin, beta 2A class IIa)
- Il1rn (interleukin 1 receptor antagonist)
- Scarf2 (scavenger receptor class F, member 2)
- Actg2 (actin gamma 2, smooth muscle)
- Smarca2 (SWI/SNF related BAF chromatin remodeling complex subunit ATPase 2)
- Actg1l1 (actin, gamma 1 like 1)
- Apoa4 (apolipoprotein A4)
- Pnpla7 (patatin like domain 7, lysophospholipase)
- Il6 (interleukin 6)
- Actc1 (actin, alpha, cardiac muscle 1)
- Phox2a (paired-like homeobox 2a)
- Lta (lymphotoxin alpha)
- Med12 (mediator complex subunit 12)
- Tubb2b (tubulin, beta 2B class IIb)
- Igfbp6 (insulin-like growth factor binding protein 6)
- Pnpla6 (patatin like domain 6, lysophospholipase)
- Bdnf (brain-derived neurotrophic factor)
- Tubb4b (tubulin, beta 4B class IVb)
- Actg1-ps4 (actin, gamma 1, pseudogene 4)
- Tubb3 (tubulin, beta 3 class III)
- Wnt10a (Wnt family member 10A)
- Serpinf1 (serpin family F member 1)
- Tubb6 (tubulin, beta 6 class V)
- Kng2l1 (kininogen 2-like 1)
- Hgf (hepatocyte growth factor)
- Acta1 (actin, alpha 1, skeletal muscle)
- Frem1 (Fras1 related extracellular matrix 1)
- Colec11 (collectin sub-family member 11)
- Pdgfb (platelet derived growth factor subunit B)
- Atoh7 (atonal bHLH transcription factor 7)
- Icam1 (intercellular adhesion molecule 1)
- Frem3 (FRAS1 related extracellular matrix 3)
- Actb (actin, beta)
- Tubb1 (tubulin, beta 1 class VI)
- Drd5 (dopamine receptor D5)
- Kng1 (kininogen 1)
- Twist2 (twist family bHLH transcription factor 2)
- Fgf5 (fibroblast growth factor 5)
- Ube3b (ubiquitin protein ligase E3B)
- Capn5 (calpain 5)
- Ager (advanced glycosylation end product-specific receptor)
- Cat (catalase)
- Foxl2 (forkhead box L2)
- Tubb4a (tubulin, beta 4A class IVa)
- Col11a1 (collagen type XI alpha 1 chain)
- Fgf2 (fibroblast growth factor 2)
- Tubb5 (tubulin, beta 5 class I)
- Fras1 (Fraser extracellular matrix complex subunit 1)
- Edn1 (endothelin 1)
- Acta2 (actin alpha 2, smooth muscle)
- Ctnnd1 (catenin delta 1)
- Cdh1 (cadherin 1)
- Grip1 (glutamate receptor interacting protein 1)
- Actg1 (actin, gamma 1)
